# 3-methylcrotonyl-CoA carboxylase 1 deficiency

Organism: Caenorhabditis elegans
Source: Alliance of Genome Resources disease annotations
Evidence codes: IEA electronic annotation

A 3-Methylcrotonyl-CoA carboxylase deficiency that has material basis in homozygous or compound heterozygous mutation in the gene encoding the alpha subunit of 3-methylcrotonyl-CoA carboxylase on chromosome 3q27.

Associated genes (1):
- mccc-1 (Methylcrotonoyl-CoA carboxylase subunit alpha, mitochondrial): implicated via orthology, IEA based on MCCC1 (Hsa)

Identifier: DOID:0080579
Synonyms: 3 alpha methylcrotonylglycinuria 1; 3-Methylcrotonylglycinuria I; MCC1D; MCC1 deficiency; MCCD Type 1; methylcrotonoyl-CoA carboxylase 1 deficiency
Parent terms: is a 3-methylcrotonyl-CoA carboxylase deficiency
